Organism: Homo sapiens
Source: Harmonizome dataset GeneRIF Biological Term Annotations
Set type: biological term
Association: gene-biological term associations from literature-supported statements describing functions of genes
Measurement: association by literature curation

Genes (39):
TERF2IP, BRCA1, RAB11FIP5, H2AX, WRN, MRE11, POLB, XRCC5, TP53, TERF2, PNKP, DCLRE1C, POLM, FLT3, LIG4, MYC, PAXX, NBN, RBBP8, POLL, XRCC6, ASPM, SETMAR, PARP3, APLF,
KRAS, PHF1, PARP1, RSF1, OAZ1, XRCC3, PRKDC, LIG3, RECQL, CENPA, SERPINE1, RNF8, RAD50, NHEJ1

Gene set: endjoining
